Organism: Gallus gallus
Source: miRDB v6.0
Method: targets predicted by MirTarget, scored from 50 to 100; a score above 80 is most likely real

Predicted targets, score 80 to 90 (126):
ABR, ACOX3, ADD3, AGTR1, ALDH1A2, APOPT1, ARID4A, ARL5A, ATP2B4, ATRN, AUTS2, BCL2, BCL2L14, CDCA2, CDH8, CDK6, CHMP3, CIP2A, CLUH, CPEB3, CREG1, CS, CUL2, DAB2, DAGLB,
DDX28, DESI2, DIAPH2, DIP2B, DNAJB5, EIF4E3, ELL2, ENC1, FAM174A, FAR1, FBXL17, FGD6, FUT9, GABRA4, GDNF, GLCCI1, HCN1, HEPACAM2, INO80D, KCNA4, KCNH8, KCNQ3, KCTD15, KIAA0232, KLC1,
KLF12, KLF3, LHX5, LIMCH1, LOC121106448, LOC420486, LRIG1, LRRC2, LUM, MARCHF3, MAST4, MTERF2, MTPN, NALCN, NDUFA8, NEXMIF, NFKBIZ, NUSAP1, NUTF2, NXNL2, NXPE3, OR5AS1, OSBPL6, PAICS, PCDH7,
PDGFRA, PLXDC2, PPHLN1, PPM1B, PRSS35, PTBP1, RIMBP2, RNF141, ROBO2, RPS6KA5, RUFY1, SATB1, SAXO6, SCYL2, SEH1L, SEMA3A, SERTAD2, SH2B3, SIM2, SLC16A7, SLC26A4, SLC4A10, SMAD5, SPATA17, SPATA2,
STAG2, TBC1D2B, TBC1D9, TCF12, TFCP2L1, TMEM55A, TMSB4X, TOLLIP, TOM1L1, TOMM20, TOR3A, TRMT61A, TTC29, TTC33, UBE2W, UNCX, VCAN, VEGFC, VPS35, WDR11, XKR4, XKR6, ZBTB20, ZDHHC2, ZNF831,
ZSWIM6

Predicted targets, score 90 to 100 (75):
NPC1, CUL4B, B4GALT6, ATG4A, SEPTIN7, LOC100857659, VRK1, NCOA3, TTC39A, SCN3A, GRIN2A, ZNF518A, CACNA1D, MSRB3, KLHL34, SLC25A25, PUS7L, FGFR1OP2, SMAD7B, ADORA1, DYRK2, NAALADL2, TNRC6C, KRT40, C2CD2,
ATP11C, CRK, EDN1, STX18, CROT, TPBG, CPEB2, IRS4, CADM2, FGF14, CEP112, MAPK8, KDM4A, SLITRK4, NCOA2, RORA, WDFY3, POPDC3, STRBP, SRP19, BRF2, SKI, BICD1, KCNA6, KCTD8,
TGFBR2L, ELK4, TRAF3, MYRFL, MPP6, EPC2, SAXO2, TMEM161B, NR5A2, LMBRD2, TLCD4, SEC63, ZBTB44, TRMT6, LRAT, MKL2, RASSF8, NR3C2, NRXN3, MCC, KCNMB2, THEMIS, RIC1, TMCC1, CLPTM1L

Transcript models since retired from RefSeq, score 80 or more (167):
XM_015292979, XM_004937731, XM_015281666, XM_015292984, XM_015275266, XM_015287429, XM_015281459, XM_015287417, XM_004937117, XM_015287426, XM_424482, XM_015287423, XM_004941414, XM_015287430, XM_015292991, XM_015276514, XM_015298573, XM_418870, XM_015287427, XM_015287411, XM_015281639, XM_015298535, XM_015283631, XM_015280140, XM_015282485,
XM_015287416, XM_015292980, XM_015286656, XM_015292975, XM_015292988, XM_004949283, XM_015288839, XM_015293739, XM_015281400, XM_015292992, XM_015298618, XM_015287410, XM_004945071, XM_015300937, XM_015275311, XM_015286653, XM_015284946, XM_015277459, XM_004943460, XM_015274273, XM_015292986, XM_015281844, XM_015281443, XM_015277531, XM_004949281,
XM_015276099, XM_015284534, XM_015298628, XM_015278887, XM_015298532, XM_004944723, XM_015292976, XM_004949280, XM_015277532, XM_015289726, XM_015292978, XM_015292993, XM_015290375, XM_015300112, XM_015292999, XM_015286975, XM_004937516, XM_015292982, XM_015280584, XM_015296375, XM_015280586, XM_015278196, XM_015281985, XM_015298548, XM_015287421,
XM_015275574, XM_015296546, XM_015281846, XM_015292994, XM_015280448, XM_015287415, XM_015287823, XM_004944286, XM_003642990, XM_015287413, XM_004949285, XM_015287428, XM_004937723, XM_015288439, XM_015292264, XM_001233410, XM_015288597, XM_015293002, XM_004937116, XM_015287818, XM_015288799, XM_015277458, XM_015298613, XM_015278889, XM_015287409,
XM_015296545, XM_015278045, XM_015279419, XM_015288805, XM_015287424, XM_015288813, XM_015293000, XM_015278888, XM_004943815, XM_015288794, XM_015280445, XM_015293005, XM_015287202, XM_015280446, XM_015280450, XM_004943816, XM_015298560, XM_015292470, XM_015294271, XM_015287207, XM_015292990, XM_015292983, XM_015282785, XM_015297239, XM_015281845,
XM_004949276, XM_015298609, XM_015292024, XM_015278623, XM_004949282, XM_015289941, XM_015298594, XM_015298603, XM_015282922, XM_015287440, XM_015275265, XM_015298556, XM_015293968, XM_004937722, XM_015292977, XM_015292985, XM_015298564, XM_015294276, XM_015280443, XM_015293158, XM_015286360, XM_015280444, XM_015287418, XM_001234035, XM_015292981,
XM_015298528, XM_015301618, XM_015292997, XM_015294275, XM_004949286, XM_015292989, XM_015301620, XM_015287441, XM_419832, XM_015293738, XM_015287408, XM_015274672, XM_015276101, XM_015287200, XM_015294274, XM_015279420, XM_004937725

microRNA: gga-miR-1702
